Organism: Mus musculus (genes given as human orthologs)
Source: Harmonizome dataset MPO Gene-Phenotype Associations
Set type: phenotype
Association: gene-phenotype associations from phenotyping studies of knockout mice
Measurement: association by various assays depending on phenotype

Genes (110):
- ADIPOQ (adiponectin, C1Q and collagen domain containing)
- PIK3C2A (phosphatidylinositol-4-phosphate 3-kinase catalytic subunit type 2 alpha)
- CXCR3 (C-X-C motif chemokine receptor 3)
- GPRC6A (G protein-coupled receptor class C group 6 member A)
- GNE (glucosamine (UDP-N-acetyl)-2-epimerase/N-acetylmannosamine kinase)
- CD59 (CD59 molecule (CD59 blood group))
- SERPINE1 (serpin family E member 1)
- NPHS2 (NPHS2 stomatin family member, podocin)
- CD151 (CD151 molecule (Raph blood group))
- LCAT (lecithin-cholesterol acyltransferase)
- WAS (WASP actin nucleation promoting factor)
- CDKN1C (cyclin dependent kinase inhibitor 1C)
- LRRK2 (leucine rich repeat kinase 2)
- KIT (KIT proto-oncogene, receptor tyrosine kinase)
- LAT (linker for activation of T cells)
- MYO1E (myosin IE)
- BLOC1S5 (biogenesis of lysosomal organelles complex 1 subunit 5)
- STAT3 (signal transducer and activator of transcription 3)
- SYK (spleen associated tyrosine kinase)
- RRM2B (ribonucleotide reductase regulatory TP53 inducible subunit M2B)
- MAN2A1 (mannosidase alpha class 2A member 1)
- TRIM21 (tripartite motif containing 21)
- XPNPEP1 (X-prolyl aminopeptidase 1)
- TRPV1 (transient receptor potential cation channel subfamily V member 1)
- PRKDC (protein kinase, DNA-activated, catalytic subunit)
- TGFB2 (transforming growth factor beta 2)
- GLIS2 (GLIS family zinc finger 2)
- FASLG (Fas ligand)
- NFE2L2 (NFE2 like bZIP transcription factor 2)
- CDKN1A (cyclin dependent kinase inhibitor 1A)
- FERMT1 (FERM domain containing kindlin 1)
- FAS (Fas cell surface death receptor)
- MIR192 (microRNA 192)
- STAT5B (signal transducer and activator of transcription 5B)
- C1GALT1 (core 1 synthase, glycoprotein-N-acetylgalactosamine 3-beta-galactosyltransferase 1)
- ABCC2 (ATP binding cassette subfamily C member 2)
- MARK2 (microtubule affinity regulating kinase 2)
- GIPC1 (GIPC PDZ domain containing family member 1)
- AR (androgen receptor)
- ARHGDIA (Rho GDP dissociation inhibitor alpha)
- LAMA5 (laminin subunit alpha 5)
- RASSF5 (Ras association domain family member 5)
- CLCN5 (Cl-/H+ antiporter 5)
- COL4A4 (collagen type IV alpha 4 chain)
- DDR1 (discoidin domain receptor tyrosine kinase 1)
- GRM1 (glutamate metabotropic receptor 1)
- CD55 (CD55 molecule (Cromer blood group))
- SCARF1 (scavenger receptor class F member 1)
- HLA-DQB1 (major histocompatibility complex, class II, DQ beta 1)
- SCARB2 (scavenger receptor class B member 2)
- WT1 (WT1 transcription factor)
- LGMN (legumain)
- INS (insulin)
- LRP2 (LDL receptor related protein 2)
- IFNG (interferon gamma)
- TNIP1 (TNFAIP3 interacting protein 1)
- C3 (complement C3)
- CCR1 (C-C motif chemokine receptor 1)
- CD2AP (CD2 associated protein)
- NOS3 (nitric oxide synthase 3)
- MPV17 (mitochondrial inner membrane protein MPV17)
- TNS2 (tensin 2)
- AMPD2 (adenosine monophosphate deaminase 2)
- IKZF3 (IKAROS family zinc finger 3)
- MGAT2 (alpha-1,6-mannosyl-glycoprotein 2-beta-N-acetylglucosaminyltransferase)
- LAMB2 (laminin subunit beta 2)
- SMARCAL1 (SNF2 related chromatin remodeling annealing helicase 1)
- PDGFB (platelet derived growth factor subunit B)
- FCGR2B (Fc gamma receptor IIb)
- TNFRSF13B (TNF receptor superfamily member 13B)
- NPHS1 (NPHS1 adhesion molecule, nephrin)
- HPRT1 (hypoxanthine phosphoribosyltransferase 1)
- ACE (angiotensin I converting enzyme)
- ALMS1 (ALMS1 centrosome and basal body associated protein)
- PRKACA (protein kinase cAMP-activated catalytic subunit alpha)
- HPX (hemopexin)
- CD1D (CD1d molecule)
- LEPR (leptin receptor)
- ERCC1 (ERCC excision repair 1, endonuclease non-catalytic subunit)
- LYN (LYN proto-oncogene, Src family tyrosine kinase)
- CORIN (corin, serine peptidase)
- HTR3A (5-hydroxytryptamine receptor 3A)
- COL4A5 (collagen type IV alpha 5 chain)
- COL4A1 (collagen type IV alpha 1 chain)
- ACTN4 (actinin alpha 4)
- HPS4 (HPS4 biogenesis of lysosomal organelles complex 3 subunit 2)
- MAS1 (MAS1 proto-oncogene, G protein-coupled receptor)
- PTPRC (protein tyrosine phosphatase receptor type C)
- SCGB1A1 (secretoglobin family 1A member 1)
- ESR1 (estrogen receptor 1)
- ANO1 (anoctamin 1)
- PDSS2 (decaprenyl diphosphate synthase subunit 2)
- CRIM1 (cysteine rich transmembrane BMP regulator 1)
- STK39 (serine/threonine kinase 39)
- P4HTM (prolyl 4-hydroxylase, transmembrane)
- KIRREL1 (kirre like nephrin family adhesion molecule 1)
- CFH (complement factor H)
- GADD45A (growth arrest and DNA damage inducible alpha)
- CCNI (cyclin I)
- LHCGR (luteinizing hormone/choriogonadotropin receptor)
- CRH (corticotropin releasing hormone)
- LEP (leptin)
- MTA2 (metastasis associated 1 family member 2)
- SLC4A5 (solute carrier family 4 member 5)
- CCR2 (C-C motif chemokine receptor 2)
- COMT (catechol-O-methyltransferase)
- MYH9 (myosin heavy chain 9)
- GAS6 (growth arrest specific 6)
- GSTK1 (glutathione S-transferase kappa 1)
- COL4A3 (collagen type IV alpha 3 chain)

Gene list: abnormal urine protein level
anomaly in the amount of protein in the urine (Mammalian Phenotype Ontology, MP_0006315)
Link: http://www.informatics.jax.org/searches/Phat.cgi?id=MP:0006315
